Organism: Mus musculus
Source: Alliance of Genome Resources disease annotations
Evidence codes: IEA electronic annotation; TAS traceable author statement

Associated genes (1):
- Idua (iduronidase, alpha-L): implicated, TAS (Idua<tm1Clk>) PMID:18022143; TAS (Idua<tm1Clk>) PMID:9097952; TAS (Idua<tm1Clk>) PMID:9660052; 4 more | implicated via orthology, IEA based on IDUA (Hsa), Idua (Dme) | marker via orthology, IEA based on IDUA (Hsa)

Disease: mucopolysaccharidosis I
A mucopolysaccharidosis characterized by a deficiency of the lysosomal enzyme alpha-L-iduronidase.
Identifier: DOID:12802
Synonyms: alpha‑L‑iduronidase deficiency; Hurler Scheie Syndrome; IDUA-RELATED CONDITION; iduronidase deficiency disease; Lipochondrodystrophies; Lipochondrodystrophy
Parent terms: is a mucopolysaccharidosis
Child terms with annotated genes: Scheie syndrome (1); mucopolysaccharidosis Ih/s (1); mucopolysaccharidosis Ih (1)
